GO term: G protein-coupled receptor complex
Species: Macaca mulatta
Database: Gene Ontology annotations
Description: A protein complex that contains G protein-coupled receptors.
Identifier: GO:0097648
Synonyms: G-protein coupled receptor complex
Parent terms: is a plasma membrane signaling receptor complex
Child terms with annotated genes: G protein-coupled receptor dimeric complex (9); calcitonin family receptor complex (5)
Aspect: cellular component
Evidence codes: IEA electronic annotation

Genes annotated directly: part of, IEA (8):
ACKR1, RARRES2, DRD2, DRD1, CXCL8, CMKLR2, CXCR1, CXCR2

Further genes annotated to more specific terms (11):
RAMP1, TAS1R3, GABBR2, GABBR1, CALCRL, CALCR, RAMP3, GPR156, GRM1, TAS1R2, RAMP2
